# retinal disease

Organism: Homo sapiens
Source: DISEASES (Jensen lab), knowledge channel; confidence from 1 to 5

An eye disease that is located in the retina.

Genes annotated directly: confidence 4, UniProtKB-KW (73):
- IFT54 (intraflagellar transport 54)
- IFT172 (intraflagellar transport 172)
- ARHGEF18-2
- USH1G (USH1 protein network component sans)
- PHYH (phytanoyl-CoA 2-hydroxylase)
- SLC4A4 (solute carrier family 4 member 4)
- CEP250 (centrosomal protein 250)
- PCDH15 (protocadherin related 15)
- ABHD12 (abhydrolase domain containing 12, lysophospholipase)
- FLVCR1 (FLVCR choline and heme transporter 1)
- KIAA1549 (KIAA1549)
- CLCC1 (chloride channel CLIC like 1)
- SDCCAG8 (SHH signaling and ciliogenesis regulator SDCCAG8)
- IFT140 (intraflagellar transport 140)
- GNB3 (G protein subunit beta 3)
- PRPF4 (pre-mRNA splicing tri-snRNP complex factor PRPF4)
- GNAT1 (G protein subunit alpha transducin 1)
- TUBB4B (tubulin beta 4B class IVb)
- TMEM67 (transmembrane protein 67)
- NEK2 (NIMA related kinase 2)
- ARL6 (ARF like GTPase 6)
- POMGNT1 (protein O-linked mannose N-acetylglucosaminyltransferase 1 (beta 1,2-))
- TMEM216 (transmembrane protein 216)
- CEP78 (centrosomal protein 78)
- HARS1 (histidyl-tRNA synthetase 1)
- ARHGEF18 (Rho/Rac guanine nucleotide exchange factor 18)
- ARSG (arylsulfatase G)
- PNPLA6 (patatin like domain 6, lysophospholipase)
- PRPS1 (phosphoribosyl pyrophosphate synthetase 1)
- MT-ATP6 (mitochondrially encoded ATP synthase 6)
- PDZD7 (PDZ domain containing 7)
- NPHP4 (nephrocystin 4)
- IMPG1 (interphotoreceptor matrix proteoglycan 1)
- KIF3B (kinesin family member 3B)
- CIB2 (calcium and integrin binding family member 2)
- IDH3A (isocitrate dehydrogenase (NAD(+)) 3 catalytic subunit alpha)
- AGBL5 (AGBL carboxypeptidase 5)
- HKDC1 (hexokinase domain containing 1)
- PCYT1A (phosphate cytidylyltransferase 1A, choline)
- TLCD3B (TLC domain containing 3B)
- SLC7A14 (solute carrier family 7 member 14)
- RP1L1 (RP1 like 1)
- SAMD11 (sterile alpha motif domain containing 11)
- ALMS1 (ALMS1 centrosome and basal body associated protein)
- CDH23 (cadherin related 23)
- OFD1 (OFD1 centriole and centriolar satellite protein)
- SCAPER (S-phase cyclin A associated protein in the ER)
- USH1C (USH1 protein network component harmonin)
- DHDDS (dehydrodolichyl diphosphate synthase subunit)
- AHR (aryl hydrocarbon receptor)
- MAK (male germ cell associated kinase)
- CRB2 (crumbs cell polarity complex component 2)
- WHRN (whirlin)
- TLR4 (toll like receptor 4)
- GRK1 (G protein-coupled receptor kinase 1)
- HGSNAT (heparan-alpha-glucosaminide N-acetyltransferase)
- CFAP418 (cilia and flagella associated protein 418)
- MFRP (membrane frizzled-related protein)
- TRNT1 (tRNA nucleotidyl transferase 1)
- NYX (nyctalopin)
- EXOSC2 (exosome component 2)
- DHX38 (DEAH-box helicase 38)
- MYO7A (myosin VIIA)
- BBS2 (Bardet-Biedl syndrome 2)
- ESPN (espin)
- PPP2R3C (protein phosphatase 2 regulatory subunit B''gamma)
- NPHP1 (nephrocystin 1)
- ADGRV1 (adhesion G protein-coupled receptor V1)
- HK1 (hexokinase 1)
- PEX7 (peroxisomal biogenesis factor 7)
- PRPF6 (pre-mRNA processing factor 6)
- VWA8 (von Willebrand factor A domain containing 8)
- REEP6 (receptor accessory protein 6)

Genes annotated directly: confidence 5, MedlinePlus | confidence 4, UniProtKB-KW (96):
- PRPH2 (peripherin 2)
- TOPORS (TOP1 binding arginine/serine rich protein, E3 ubiquitin ligase)
- NMNAT1 (nicotinamide nucleotide adenylyltransferase 1)
- NR2E3 (nuclear receptor subfamily 2 group E member 3)
- SLC24A1 (solute carrier family 24 member 1)
- GPR179 (G protein-coupled receptor 179)
- RP1 (RP1 axonemal microtubule associated)
- IMPDH1 (inosine monophosphate dehydrogenase 1)
- HMCN1 (hemicentin 1)
- PRPF8 (pre-mRNA processing factor 8)
- RGR (retinal G protein coupled receptor)
- LRIT3 (leucine rich repeat, Ig-like and transmembrane domains 3)
- KCNJ13 (potassium inwardly rectifying channel subfamily J member 13)
- DRAM2 (DNA damage regulated autophagy modulator 2)
- PROM1 (prominin 1)
- ERCC6 (ERCC excision repair 6, chromatin remodeling factor)
- POC1B (POC1 centriolar protein B)
- TULP1 (TUB like protein 1)
- CDHR1 (cadherin related family member 1)
- RIMS1 (regulating synaptic membrane exocytosis 1)
- TRPM1 (transient receptor potential cation channel subfamily M member 1)
- PRCD (photoreceptor disc component)
- CNGB3 (cyclic nucleotide gated channel subunit beta 3)
- FBLN5 (fibulin 5)
- PCARE (photoreceptor cilium actin regulator)
- CNGA1 (cyclic nucleotide gated channel subunit alpha 1)
- RAX2 (retina and anterior neural fold homeobox 2)
- GRM6 (glutamate metabotropic receptor 6)
- GDF6 (growth differentiation factor 6)
- FAM161A (FAM161 centrosomal protein A)
- CFI (complement factor I)
- CACNA1F (calcium voltage-gated channel subunit alpha1 F)
- RPGRIP1 (RPGR interacting protein 1)
- IMPG2 (interphotoreceptor matrix proteoglycan 2)
- USH2A (usherin)
- CX3CR1 (C-X3-C motif chemokine receptor 1)
- CNNM4 (cyclin and CBS domain divalent metal cation transport mediator 4)
- SNRNP200 (small nuclear ribonucleoprotein U5 subunit 200)
- USP45 (ubiquitin specific peptidase 45)
- CRB1 (crumbs cell polarity complex component 1)
- MERTK (MER proto-oncogene, tyrosine kinase)
- TTC8 (tetratricopeptide repeat domain 8)
- CNGB1 (cyclic nucleotide gated channel subunit beta 1)
- GUCA1B (guanylate cyclase activator 1B)
- KCNV2 (potassium voltage-gated channel modifier subfamily V member 2)
- RP2 (RP2 activator of ARL3 GTPase)
- CLRN1 (clarin 1)
- CEP290 (centrosomal protein 290)
- CA4 (carbonic anhydrase 4)
- ELOVL4 (ELOVL fatty acid elongase 4)
- CST3 (cystatin C)
- TTLL5 (tubulin tyrosine ligase like 5)
- WDR19 (WD repeat domain 19)
- RAB28 (RAB28, member RAS oncogene family)
- RD3 (RD3 regulator of GUCY2D)
- CFB (complement factor B)
- PITPNM3 (PITPNM family member 3)
- PDE6B (phosphodiesterase 6B)
- BEST1 (bestrophin 1)
- RDH12 (retinol dehydrogenase 12)
- LCA5 (lebercilin LCA5)
- RPE65 (retinoid isomerohydrolase RPE65)
- PDE6G (phosphodiesterase 6G)
- C3 (complement C3)
- KLHL7 (kelch like family member 7)
- GUCA1A (guanylate cyclase activator 1A)
- AIPL1 (AIP like 1 HSP90 co-chaperone)
- PDE6A (phosphodiesterase 6A)
- PRPF3 (pre-mRNA processing factor 3)
- C2 (complement C2)
- ZNF408 (zinc finger protein 408)
- ABCA4 (ATP binding cassette subfamily A member 4)
- CFH (complement factor H)
- RBP3 (retinol binding protein 3)
- SEMA4A (semaphorin 4A)
- IDH3B (isocitrate dehydrogenase (NAD(+)) 3 non-catalytic subunit beta)
- GUCY2D (guanylate cyclase 2D, retinal)
- ARMS2 (age-related maculopathy susceptibility 2)
- SAG (S-antigen visual arrestin)
- SPATA7 (spermatogenesis associated 7)
- IQCB1 (IQ motif containing B1)
- PRPF31 (pre-mRNA processing factor 31)
- C9 (complement C9)
- ADAM9 (ADAM metallopeptidase domain 9)
- HTRA1 (HtrA serine peptidase 1)
- EYS (EGF-like photoreceptor maintenance factor)
- RP9 (RP9 pre-mRNA splicing factor)
- ROM1 (retinal outer segment membrane protein 1)
- RHO (rhodopsin)
- CRX (cone-rod homeobox)
- NRL (neural retina leucine zipper)
- UNC119 (unc-119 lipid binding chaperone)
- CNGA3 (cyclic nucleotide gated channel subunit alpha 3)
- RPGR (retinitis pigmentosa GTPase regulator)
- LRAT (lecithin retinol acyltransferase)
- ZNF513 (zinc finger protein 513)

Genes annotated directly: confidence 5, MedlinePlus (38):
AADAC, APOE, ASPM, CABP4, CACNA2D4, CERKL, CETP, CFAP410, CFHR1, CFHR2, CFHR3, CFHR4, CFHR5, COL10A1, COL8A1, CTNNB1, CYP4V2, F13B, FILIP1L, FRK, FSCN2, FZD4, KIF11, LIPC, LRP5,
MAP2, MT-TS2, MYCN, NDP, PDE6C, RB1, RGS9, RGS9BP, RLBP1, RS1, TIMP3, TNFRSF10A, TSPAN12

Further genes annotated to more specific terms (4):
CHM, ZFYVE26, COL4A1, RDH5

Identifier: DOID:5679
Synonyms: retinal diseases; RETINAL DISORDER; RETINAL DISORDERS
Parent terms: is a eye disease
Child terms with annotated genes: bradyopsia (2); Bietti crystalline corneoretinal dystrophy (1); fundus albipunctatus (3); Leber congenital amaurosis (28); retinal vascular disease (7); retinal degeneration (176); night blindness (15); Retinal Hemorrhage (1); Retinal Neoplasms (3)
